Organism: Homo sapiens
Source: DisGeNET, all sources
Class: Laboratory Procedure

Score 0.3 or more (11):
- AK2 (adenylate kinase 2)
- DVL1 (dishevelled segment polarity protein 1)
- KCNE1 (potassium voltage-gated channel subfamily E regulatory subunit 1)
- TRAPPC2 (trafficking protein particle complex subunit 2)
- UGT1A1 (UDP glucuronosyltransferase family 1 member A1)
- IFT80 (intraflagellar transport 80)
- PRDM12 (PR/SET domain 12)
- MFRP (membrane frizzled-related protein)
- RSPH3 (radial spoke head 3)
- JAGN1 (jagunal vesicle mediated transporter 1)
- MFSD2A (MFSD2 lysolipid transporter A, lysophospholipid)

Score 0.1 to 0.3 (42):
- ADH1B (alcohol dehydrogenase 1B (class I), beta polypeptide)
- AHR (aryl hydrocarbon receptor)
- CLGN (calmegin)
- GCKR (glucokinase regulator)
- GIPR (gastric inhibitory polypeptide receptor)
- PLCL1 (phospholipase C like 1 (inactive))
- PYGL (glycogen phosphorylase L)
- STK24 (serine/threonine kinase 24)
- SLC16A6 (solute carrier family 16 member 6)
- NRXN3 (neurexin 3)
- BABAM2 (BRISC and BRCA1 A complex member 2)
- UST (uronyl 2-sulfotransferase)
- NFAT5 (nuclear factor of activated T cells 5)
- ARPP21 (cAMP regulated phosphoprotein 21)
- ARSG (arylsulfatase G)
- GSE1 (Gse1 coiled-coil protein)
- CUX2 (cut like homeobox 2)
- TNFRSF13B (TNF receptor superfamily member 13B)
- SSBP3 (single stranded DNA binding protein 3)
- FGF21 (fibroblast growth factor 21)
- MLXIPL (MLX interacting protein like)
- CEP83 (centrosomal protein 83)
- ZNF771 (zinc finger protein 771)
- WBP1L (WW domain binding protein 1 like)
- BTBD7 (BTB domain containing 7)
- SLC4A10 (solute carrier family 4 member 10)
- FTO (FTO alpha-ketoglutarate dependent dioxygenase)
- DCTPP1 (dCTP pyrophosphatase 1)
- MLIP (muscular LMNA interacting protein)
- TSNARE1 (t-SNARE domain containing 1)
- CABCOCO1 (ciliary associated calcium binding coiled-coil 1)
- JMJD1C (jumonji domain containing 1C)
- KCTD13 (potassium channel tetramerization domain containing 13)
- ASPHD1 (aspartate beta-hydroxylase domain containing 1)
- WDR72 (WD repeat domain 72)
- NEGR1 (neuronal growth regulator 1)
- DCDC1 (doublecortin domain containing 1)
- ADORA2A-AS1 (ADORA2A antisense RNA 1)
- TMEM161B-DT (TMEM161B divergent transcript)
- LINC01524 (long independently transcribed non-coding RNA 1524)
- NOVA1-DT (NOVA1 divergent transcript)
- LINC02742 (long independently transcribed non-coding RNA 2742)

Disease: Sodium measurement
UMLS: C0337443
